# purine nucleobase transmembrane transport

Organism: Bos taurus
Source: Gene Ontology annotations
Aspect: biological process
Evidence codes: IEA electronic annotation; ISS sequence or structural similarity

The process in which a purine nucleobase is transported across a membrane.

Genes annotated directly (1):
- SLC29A3 (solute carrier family 29 member 3): involved in, IEA; ISS

Genes annotated directly: involved in, IEA (4):
SLC28A3 SLC29A2 SLC29A1 SLC28A2

Further genes annotated to more specific terms (1):
- SLC43A3 (solute carrier family 43 member 3)

Identifier: GO:1904823
Parent terms: is a purine nucleobase transport; is a purine-containing compound transmembrane transport
Child terms with annotated genes: guanine transmembrane transport (4)
